GO term: positive regulation of lens epithelial cell proliferation
Species: Rattus norvegicus
Database: Gene Ontology annotations
Description: Any process that activates or increases the frequency, rate or extent of lens epithelial cell proliferation.
Identifier: GO:2001111
Parent terms: is a positive regulation of epithelial cell proliferation; is a regulation of lens epithelial cell proliferation
Regulates: positively regulates lens epithelial cell proliferation
Aspect: biological process
Evidence codes: IEA electronic annotation; ISO sequence orthology; ISS sequence or structural similarity

Genes annotated directly (2):
- Foxe3 (forkhead box E3): involved in, IEA; ISO; ISS PMID:16199865; ISS PMID:22527307
- Sox11 (SRY-box transcription factor 11): involved in, ISS; IEA; ISO
